biotin--[biotin carboxyl-carrier protein] ligase activity
Macaca mulatta, Gene Ontology annotations

Catalysis of the reaction: ATP + biotin + L-lysyl-[protein] = AMP + diphosphate + H+ + N(6)-biotinyl-L-lysyl-[protein].

Identifier: GO:0004077
Synonyms: biotin-protein ligase activity
Parent terms: is a ligase activity, forming carbon-nitrogen bonds; is a catalytic activity, acting on a protein
Aspect: molecular function
Evidence codes: IBA biological aspect of ancestor; IEA electronic annotation

Genes annotated directly (1):
- HLCS (holocarboxylase synthetase): enables, IEA; IBA
